Organism: Homo sapiens
Source: Enrichr library Rummagene signatures
Set type: gene sets mined from supplementary tables of open-access papers
Resource: https://rummagene.com/

Labelled down (15):
- BMPER (BMP binding endothelial regulator)
- CNBP (CCHC-type zinc finger nucleic acid binding protein)
- HBA1 (hemoglobin subunit alpha 1)
- HBA2 (hemoglobin subunit alpha 2)
- IRAK1 (interleukin 1 receptor associated kinase 1)
- JUN (Jun proto-oncogene, AP-1 transcription factor subunit)
- LIG1 (DNA ligase 1)
- MCEE (methylmalonyl-CoA epimerase)
- NKAP (NFKB activating protein)
- RBM4B (RNA binding motif protein 4B)
- RNASEH2B (ribonuclease H2 subunit B)
- SLC29A1 (solute carrier family 29 member 1 (Augustine blood group))
- TADA1 (transcriptional adaptor 1)
- TIA1 (TIA1 cytotoxic granule associated RNA binding protein)
- ZMYM2 (zinc finger MYM-type containing 2)

Gene list: PMC7958140-13073 2021 859 MOESM16 ESM.xlsx-Two fold-Down Two Fold At 48 Hours
Study: PMC7958140
